Gene set: MP_DELAYED_PARTURITION
Species: Mus musculus
Database: MSigDB 2026.2.Mm, Mammalian Phenotype Ontology
Description: the process of labor and delivery in female animals occurs later in gestation than expected or lack of progress in a labor already initiated
Exact source: MP:0012008

Members (5):
- Cenpb (centromere protein B)
- Dscam (DS cell adhesion molecule)
- Ldoc1 (regulator of NFKB signaling)
- Ptgs1 (prostaglandin-endoperoxide synthase 1)
- Tcf23 (transcription factor 23)
